Disease: Bardet-Biedl syndrome 15
Species: Rattus norvegicus
Database: Alliance of Genome Resources disease annotations
Description: A Bardet-Biedl syndrome that has material basis in homozygous mutation in the WDPCP gene on chromosome 2p15.
Identifier: DOID:0110137
Synonyms: BBS15
Parent terms: is a Bardet-Biedl syndrome
Evidence codes: IEA electronic annotation

Associated genes (1):
- Wdpcp (WD repeat containing planar cell polarity effector): implicated via orthology, IEA based on WDPCP (Hsa)
